microRNA set: GO0043113 receptor clustering
Species: Mus musculus
Database: miEAA, miRWalk GO mature

microRNAs (14):
mmu-miR-34b-5p, mmu-miR-9-5p, mmu-let-7b-5p, mmu-miR-24-3p, mmu-miR-15a-5p, mmu-miR-223-3p, mmu-miR-758-3p, mmu-miR-425-5p, mmu-miR-362-5p, mmu-miR-17-5p, mmu-miR-26a-5p, mmu-miR-301b-3p, mmu-miR-30e-5p, mmu-miR-340-5p
